DNA-directed DNA polymerase activity
Homo sapiens, Gene Ontology annotations

Catalysis of the reaction: deoxynucleoside triphosphate + DNA(n) = diphosphate + DNA(n+1); DNA-template-directed extension of the 3'-end of a DNA strand by one nucleotide at a time.

Identifier: GO:0003887
Parent terms: is a DNA polymerase activity
Aspect: molecular function
Evidence codes: IBA biological aspect of ancestor; IDA direct assay; IEA electronic annotation; IMP mutant phenotype; NAS non-traceable author statement; TAS traceable author statement

Genes annotated directly (21):
- POLD3 (DNA polymerase delta 3, accessory subunit): contributes to, IBA
- POLH (DNA polymerase eta): enables, TAS PMID:10398605; TAS PMID:10871396; IDA PMID:20388628; TAS; 2 more
- POLN (DNA polymerase nu): enables, IDA PMID:12794064; IDA PMID:17118716; IDA PMID:19908865; TAS; 2 more
- CHRAC1 (chromatin accessibility complex subunit 1): enables, NAS PMID:10880450
- POLD1 (DNA polymerase delta 1, catalytic subunit): enables, IMP PMID:16762037; TAS PMID:9620226; IEA; IBA
- PRIMPOL (primase and DNA directed polymerase): enables, IDA PMID:24126761; IDA PMID:24207056; IDA PMID:25746449; IEA; 1 more
- REV1 (REV1 DNA directed polymerase): enables, IEA; IBA
- POLE4 (DNA polymerase epsilon 4, accessory subunit): enables, TAS PMID:10801849
- POLE3 (DNA polymerase epsilon 3, accessory subunit): enables, TAS PMID:10801849
- POLE2 (DNA polymerase epsilon 2, accessory subunit): enables, TAS PMID:9405441
- POLM (DNA polymerase mu): enables, IDA PMID:10747040; IDA PMID:10982892; IDA PMID:12640116; IDA PMID:12888504; 5 more
- POLB (DNA polymerase beta): enables, IDA PMID:16600869; TAS PMID:8168825; IDA PMID:9207062; TAS; 2 more
- POLI (DNA polymerase iota): enables, TAS PMID:10458907; IDA PMID:20388628; TAS; IEA; 1 more
- REV3L (REV3 like, DNA directed polymerase zeta catalytic subunit): enables, IDA (part of translesion synthesis; part of DNA biosynthetic process; occurs in site of DNA damage) PMID:24449906; TAS PMID:9618506; IEA; IBA
- POLA1 (DNA polymerase alpha 1, catalytic subunit): enables, IDA PMID:26975377; IDA PMID:3359994; IMP PMID:4084590; IDA PMID:8026492; 3 more
- POLE (DNA polymerase epsilon, catalytic subunit): enables, IMP PMID:16762037; IEA; IBA
- POLG (DNA polymerase gamma, catalytic subunit): enables, IDA PMID:10608893; IDA PMID:11897778; IDA PMID:15164064; IDA PMID:15177179; 14 more
- POLQ (DNA polymerase theta): enables, TAS PMID:10395804; IDA PMID:14576298; IMP PMID:22135286; IDA PMID:25643323; 8 more
- POLD4 (DNA polymerase delta 4, accessory subunit): contributes to, IBA
- POLL (DNA polymerase lambda): enables, NAS PMID:10982892; IDA PMID:19806195; TAS; IEA; 1 more
- POLK (DNA polymerase kappa): enables, IDA (part of DNA biosynthetic process) PMID:11024016; IEA; IBA

Genes annotated directly: enables, IEA (14):
- A0AAQ5BHU3
- DNTT (DNA nucleotidylexotransferase)
- ERVK-10 (endogenous retrovirus group K member 10)
- ERVK-11 (endogenous retrovirus group K member 11)
- ERVK-18 (endogenous retrovirus group K member 18)
- ERVK-19 (endogenous retrovirus group K member 19, envelope)
- ERVK-25 (endogenous retrovirus group K member 25)
- ERVK-6 (endogenous retrovirus group K member 6, envelope)
- ERVK-7 (endogenous retrovirus group K member 7)
- ERVK-8 (endogenous retrovirus group K member 8, envelope)
- ERVK-9 (endogenous retrovirus group K member 9)
- HERVK_113
- NYNRIN (NYN domain and retroviral integrase containing)
- POLG2 (DNA polymerase gamma 2, accessory subunit)

Complexes and other annotated entities (5):
- DNA polymerase delta complex: enables, IDA PMID:20334433
- DNA polymerase epsilon complex: enables, IDA PMID:33051204
- DNA polymerase zeta complex: enables, IDA PMID:24449906
- Mitochondrial DNA polymerase gamma complex: enables, IDA PMID:19837034
- XRCC1 DNA repair complex: enables, NAS PMID:33087283
